Organism: Xenopus laevis
Source: Alliance of Genome Resources disease annotations
Evidence codes: IEA electronic annotation

Associated genes (2):
- bmp4.L (bone morphogenetic protein 4 L homeolog): marker via orthology, IEA based on BMP4 (Hsa)
- bmp4.S (bone morphogenetic protein 4 S homeolog): marker via orthology, IEA based on BMP4 (Hsa)

Further genes annotated to more specific terms (9):
- chn1.L (chimerin 1 L homeolog)
- chn1.S (chimerin 1 S homeolog)
- colec11.L (collectin subfamily member 11 L homeolog)
- foxl2.L (forkhead box L2 L homeolog)
- foxl2.S (forkhead box L2 S homeolog)
- mafb.L (v-maf avian musculoaponeurotic fibrosarcoma oncogene homolog B L homeolog)
- mafb.S (v-maf avian musculoaponeurotic fibrosarcoma oncogene homolog B S homeolog)
- sall4.L (spalt-like transcription factor 4 L homeolog)
- sall4.S (spalt-like transcription factor 4 S homeolog)

Disease: strabismus
A hyperopia that is characterized by eyes that do not properly align with each other when looking at an object.
Identifier: DOID:540
Synonyms: Comitant Strabismus; Convergent Comitant Strabismus; Noncomitant Strabismus; Phoria; phorias; squint
Parent terms: is a ocular motility disease; is a hyperopia
Child terms with annotated genes: 3MC syndrome 2 (1); Duane retraction syndrome (8)
